rRNA (uridine-N3-)-methyltransferase activity
Candida albicans SC5314, Gene Ontology annotations

Catalysis of the reaction: S-adenosyl-L-methionine + rRNA = S-adenosyl-L-homocysteine + rRNA containing N3-methyluridine.

Identifier: GO:0070042
Parent terms: is a N-methyltransferase activity; is a rRNA (uridine) methyltransferase activity
Aspect: molecular function
Evidence codes: IBA biological aspect of ancestor

Genes annotated directly (1):
- CAALFM_C305860CA (25S rRNA (uracil2634-N3)-methyltransferase): enables, IBA
